Cell type: mast cell, bonemarrow pelvis
Species: Homo sapiens
Database: Human Reference Atlas ASCT+B tables
Located in: Bone marrow
Organ: bonemarrow pelvis

Gene markers (9):
- CLC (Charcot-Leyden crystal galectin)
- CPA3 (carboxypeptidase A3)
- GATA2 (GATA binding protein 2)
- HDC (histidine decarboxylase)
- HPGDS (hematopoietic prostaglandin D synthase)
- IL5RA (interleukin 5 receptor subunit alpha)
- KIT (KIT proto-oncogene, receptor tyrosine kinase)
- MS4A3 (membrane spanning 4-domains A3)
- TPSAB1 (tryptase alpha/beta 1)

Protein markers (3):
- CD125+
- CD127hi
- FcER1A+
